Organism: Homo sapiens
Source: ChEA3 tissue library, other lower GI
Content: genes co-expressed with the factor in samples of this tissue

Co-expressed genes (300):
ZNF525, CHMP1B2P, RP11-33B1.1, UBE2Q2P2, SMG1P7, RP11-526A4.1, ZNF140, ZNF493, STX17, DPY19L2P2, RP11-113D6.10, ZNF417, MTHFD2L, PEX1, PFN1P2, CCSAP, ZNF141, GOLGA2P11, SHQ1, ZNF28, MTAP, MLLT10, ARHGAP42, RP11-1023L17.1, ZNF235,
RBM15, ERCC8, ALG10, INO80D, GTF2H2C, PIGB, ZNF717, ZNF736, RP5-1021I20.4, ZNF564, CREB1, UTS2B, ZNF529, ADCY10P1, WRN, PUS7L, ANKRD20A19P, GTF2H2, MYNN, TEX9, CHRM5, RRN3P1, ZNF80, ACTR6, RP11-9J18.1,
RGS17, PLGLB1, FAM47E, ACVR2A, ZNF595, STXBP4, ELP2, BBIP1, ANKRD6, SYT16, ZNF519, RP11-453N18.1, SNX18P3, HYCC2, ANKEF1, ZNF254, ATOSA, EPC1, WDR89, ZNF280D, CCDC91, CACNB4, SMG1P2, GRIP1, TPH2,
NSUN6, RAB27B, PHF20L1, ZNF782, CYP46A1, BMP2KL, SYT15, FGF13, SLC38A6, ANGEL2, ATP5F1AP10, XX-CR54.1, HMBOX1, ARHGAP11B, CH17-64J14.4, ZNF322, KATNAL2, GUSBP1, ZNF808, IGFL4, AKR1E2, TPTE2P2, RP11-504P24.3, DPY19L4, TPM3P9,
ZKSCAN7, ZNF518A, ZNF429, AKR1B15, PLEKHM3, RCAN3, TMF1, AKAP17BP, CAPS2, CSNK1A1, RAD52, ALG10B, OLA1P3, CECR7, ZNF772, ZNF680, THUMPD3, BMS1P22, CTD-2331H12.8, RICTOR, ZNF559, ZNF780A, ORC3, IGSF5, NXNL2,
PARP8, SMURF2, ZBTB37, ZNF549, DYNAP, NANOS1, TAOK1, RMDN2, NPM1P37, ZNF44, TAC4, ZNF256, EPB41L5, PIK3C3, CCT6A3P, FBXO25, STXBP5, ZNF23, ADAM20, IFT70B, PGGT1B, PTPN20, SLC10A7, HTRA4, ZNF780B,
ALG1L2, ZNF816, BCLAF3, NOTCH2NLA, RP11-536C10.3, ZNF721, KANSL1L, NPAP1, SOX5, PDK1, TPTE2P5, PGBD2, ZNF442, GGNBP1, RP11-484L7.1, MTERF1, MCM9, KCNV1, NVL, PXYLP1, FBXO24, TPRXL, ZNF420, B4GALNT2, ZNF708,
CDC14A, ZNF678, RP11-815J4.6, TRMT5, USP31, CASP8AP2, GFM2, ZNF658, ZNF718, PTGR2, LHX4, ZNF14, ZNF441, GADL1, SCN1A, RP11-173G21.1, RBM12B, LRP2BP, ZNF484, ZNF197, UHRF2, DNAI4, ZNF571, HELQ, EFCAB13,
RP11-64D22.1, GPATCH2L, ZCCHC7, IFT70A, HLA-L, ZNF286A, AGK, RASGRP1, ZNF737, MAP3K1, ZNF333, ZNF605, ZNF812P, OBI1, AL023806.1, KIFAP3, RXYLT1, SMG1P6, TTBK2, FSD2, BAZ2B, ZNF761, LRRC37B, STX6, PHC3,
SUGT1, LDHAL6FP, VDAC1P8, ZNF813, TPTEP1, ZNF37A, KLRA1P, LCORL, MARK1, AC000367.1, FBXL4, CC2D2B, ZNF66, TESPA1, RP11-749H20.3, ZNF345, ZNF845, ATAD2B, NRG4, C21orf91, INTS6, SAMD13, DNAJB14, GNRHR, ZNF846,
ZFP30, CLN5, EYS, NSD3, TMED7-TICAM2, BMS1P17, SNX16, ZNF670-ZNF695, CYB5R4, METTL15, CDC14B, ZNF823, BRWD1, COL19A1, RAD9B, EYA1, TM4SF18, SRD5A1, DDHD1, AMN1, CTD-2554C21.2, NKAPP1, CTD-2245F17.3, NEK1, TMEM260,
OSGEPL1, SLC35A3, ZNF675, CTD-2311M21.2, CTD-2083E4.5, TEX35, ZNF480, XRN1, ZDHHC15, SLC25A30, SETDB2, RP11-271K11.5, RP11-266K4.1, ZFP90, RORA, TDRKH, PRDM7, SYNJ2BP, MORC3, ERVFRD-1, HLA-DPB2, FIRRM, SPATA7, ZNF638, AMD1

Transcription factor: ZNF586 (zinc finger protein 586)
